syndromic X-linked intellectual disability Claes-Jensen type
Mus musculus, Rat Genome Database disease ontology annotations

A syndromic X-linked intellectual disability characterized by severe intellectual deficit associated with variable clinical manifestations including spasticity, cryptorchidism, maxillary hypoplasia, alopecia areata, epilepsy, short stature, impaired speech and behavioral problems that has material basis in mutation in the KDM5C gene on chromosome Xp11.

Identifier: DOID:0060809
Synonyms: KDM5C-related condition; KDM5C-related disorder; MRXS16; MRXSCJ; MRXSJ; syndromic X-linked intellectual developmental disorder 16
Parent terms: is a syndromic X-linked intellectual disability; is a X-linked recessive disease
Evidence codes: IAGP association of genotype and phenotype; ISO sequence orthology

Genes annotated directly (3):
- Ddx3x (DEAD box helicase 3, X-linked): ISO from ClinVar PMID:22722829
- Fgd1 (FYVE, RhoGEF and PH domain containing 1): ISO from ClinVar PMID:25741868
- Kdm5c (lysine demethylase 5C): IAGP from MouseDO; ISO from CTD; ISO from OMIM; 2 more
